Regulator (lncRNA or gene): DGUOK-AS1 (DGUOK antisense RNA 1)
Species: Homo sapiens
Database: LncTarD

Positively regulated targets (1):
- EMSY (EMSY transcriptional repressor, BRCA2 interacting): Cervical cancer, ceRNA(miR-653-5p), cell proliferation;DNA damage(-); PMID 32283566
